Regulator: AIP (AHR interacting HSP90 co-chaperone)
Species: Homo sapiens
Database: RegNetwork

Targets (13):
- AHR (aryl hydrocarbon receptor)
- ARNT (aryl hydrocarbon receptor nuclear translocator)
- CSNK2A1 (casein kinase 2 alpha 1)
- GREB1 (growth regulating estrogen receptor binding 1)
- HSP90AA1 (heat shock protein 90 alpha family class A member 1)
- NFKB2 (nuclear factor kappa B subunit 2)
- PDE4A (phosphodiesterase 4A)
- PPARA (peroxisome proliferator activated receptor alpha)
- PTGES3 (prostaglandin E synthase 3)
- RSF1 (remodeling and spacing factor 1)
- TFF1 (trefoil factor 1)
- TNNI3K (TNNI3 interacting kinase)
- TOMM20 (translocase of outer mitochondrial membrane 20)
